Monoclonal B-Cell Lymphocytosis
Homo sapiens, Rat Genome Database disease ontology annotations

Identifier: DOID:9006737
Parent terms: is a Lymphocytosis
Evidence codes: IAGP association of genotype and phenotype

Genes annotated directly (1):
- NOTCH2 (notch receptor 2): IAGP from ClinVar PMID:21378985

Genes annotated directly: IAGP from ClinVar (10):
SLC35A5, DAZAP1, FCN1, SP4, TMED9, KLHL6, RAPGEF1, AMZ2, SEC14L1, VMP1
